# P8.p

Organism: Caenorhabditis elegans
Source: Alliance of Genome Resources curated wild-type expression

descendent cell of P8, posterior

Genes expressed here (4):
- lag-1 (Suppressor of hairless protein homolog): (Nematoda Life Stage, expression assay) PMID:32839181
- lin-12 (lin-12/Notch intracellular domain): (Nematoda Life Stage, expression assay) PMID:35966394
- lin-39 (Homeobox protein lin-39): (Nematoda Life Stage, in situ reporter) PMID:17466968
- nlp-26 (Neuropeptide-Like Protein): (L2 larva Ce, in situ reporter) PMID:32439759; (L3 larva Ce, in situ reporter) PMID:32439759

Further genes annotated to more specific terms (62):
sur-5, vav-1, ddb-1, bar-1, eor-2, sel-8, lin-35, chw-1, dab-1, let-418, gon-14, sop-3, puf-8, atg-4.1, unc-62, cki-2, lin-14, sur-2, smp-1, alg-1, wdr-5.1, cki-1, sem-4, lin-53, set-1,
osm-11, lin-31, set-16, trr-1, sel-1, lip-1, dpy-22, daf-12, apr-1, let-23, lin-17, let-60, plx-1, mir-84, ref-2, ceh-20, acds-10, vrk-1, nhr-25, lin-36, sem-5, eor-1, evl-20, let-502, lag-2,
sel-2, lin-25, smo-1, mab-5, egl-18, let-765, alx-1, set-2, pry-1, eps-8, dpl-1, ect-2

Identifier: WBbt:0006896
Parent terms: is a post-embryonic cell
Child terms with annotated genes: P8.p male (4); P8.p hermaphrodite (63)
